Organism: Danio rerio
Source: Gene Ontology annotations
Aspect: molecular function
Evidence codes: IBA biological aspect of ancestor; IEA electronic annotation; ISS sequence or structural similarity

Genes annotated directly (3):
- ntrk3a: enables, IBA
- ntrk3b: enables, IBA; ISS PMID:9520329
- ntrk1: enables, IEA; IBA

Further genes annotated to more specific terms (1):
ntrk2b

GO term: neurotrophin receptor activity
Combining with a neurotrophin, any of a family of growth factors that prevent apoptosis in neurons and promote nerve growth, and transmitting the signal to initiate a change in cell activity.
Identifier: GO:0005030
Parent terms: is a signaling receptor activity
Child terms with annotated genes: brain-derived neurotrophic factor receptor activity (1)
